Organism: Caenorhabditis elegans
Source: Gene Ontology annotations
Aspect: molecular function
Evidence codes: IBA biological aspect of ancestor; IEA electronic annotation; ISS sequence or structural similarity

Genes annotated directly (1):
- pgs-1: enables, IEA; IBA; ISS PMID:22174409

GO term: CDP-diacylglycerol-glycerol-3-phosphate 3-phosphatidyltransferase activity
Catalysis of the reaction: sn-glycerol 3-phosphate + CDP-diacylglycerol = 3-(3-sn-phosphatidyl)-sn-glycerol 1-phosphate + CMP + H+.
Identifier: GO:0008444
Parent terms: is a CDP-alcohol phosphatidyltransferase activity
